Phenotype: Type I transferrin isoform profile
Species: Homo sapiens
Database: Human Phenotype Ontology gene annotations
Description: Abnormal transferrin isoform profile consistent with a type I congenital disorder of glycosylation. In the traditional nomenclature for congenital disorders of glycosylation, absence of entire glycans was designated type I, and loss of one or more monosaccharides as type II.
Identifier: HP:0003642
Synonyms: Abnormal isoelectric focusing of serum transferrin, type I pattern; Isoelectric focusing of serum transferrin consistent with CDG type I; Type 1 transferrin isoform profile
Parent terms: is a Abnormal isoelectric focusing of serum transferrin

Genes with this phenotype in their diseases (23):
- ALG1 (ALG1 chitobiosyldiphosphodolichol beta-mannosyltransferase): ALG1-congenital disorder of glycosylation (OMIM:608540, 1/1)
- ALG11 (ALG11 alpha-1,2-mannosyltransferase): ALG11-CDG (ORPHA:280071, very frequent); ALG11-congenital disorder of glycosylation (OMIM:613661, 1/1)
- ALG12 (ALG12 alpha-1,6-mannosyltransferase): ALG12-congenital disorder of glycosylation (OMIM:607143, 2/2)
- ALG13 (ALG13 UDP-N-acetylglucosaminyltransferase subunit): developmental and epileptic encephalopathy, 36 (OMIM:300884, 1/1)
- ALG2 (ALG2 alpha-1,3/1,6-mannosyltransferase): congenital disorder of glycosylation, type Ii (OMIM:607906, 1/1); ALG2-CDG (ORPHA:79326, very frequent)
- ALG3 (ALG3 alpha-1,3- mannosyltransferase): ALG3-congenital disorder of glycosylation (OMIM:601110, 1/1)
- ALG6 (ALG6 alpha-1,3-glucosyltransferase): ALG6-congenital disorder of glycosylation 1C (OMIM:603147, 1/1); ALG6-CDG (ORPHA:79320, occasional)
- ALG8 (ALG8 alpha-1,3-glucosyltransferase): ALG8-CDG (ORPHA:79325, frequent); ALG8-congenital disorder of glycosylation (OMIM:608104, 1/1)
- ALG9 (ALG9 alpha-1,2-mannosyltransferase): ALG9-congenital disorder of glycosylation (OMIM:608776, 1/1)
- DDOST (dolichyl-diphosphooligosaccharide--protein glycosyltransferase non-catalytic subunit): DDOST-CDG (ORPHA:300536, very frequent); DDOST-congenital disorder of glycosylation (OMIM:614507, 1/1)
- DHRSX (dehydrogenase/reductase X-linked): congenital disorder of glycosylation, type 1DD (OMIM:301133, 3/4)
- DOLK (dolichol kinase): DK1-CDG (ORPHA:91131, very frequent); DK1-congenital disorder of glycosylation (OMIM:610768, 4/4)
- DPAGT1 (dolichyl-phosphate N-acetylglucosaminephosphotransferase 1): DPAGT1-congenital disorder of glycosylation (OMIM:608093, 1/1)
- DPM1 (dolichyl-phosphate mannosyltransferase subunit 1, catalytic): congenital disorder of glycosylation type 1E (OMIM:608799)
- DPM2 (dolichyl-phosphate mannosyltransferase subunit 2, regulatory): Congenital muscular dystrophy with intellectual disability and severe epilepsy (ORPHA:329178, frequent)
- DPM3 (dolichyl-phosphate mannosyltransferase subunit 3, regulatory): DPM3-congenital disorder of glycosylation (OMIM:612937, 1/1)
- MAGT1 (magnesium transporter 1): congenital disorder of glycosylation Icc (OMIM:301031, 2/2)
- MPDU1 (mannose-P-dolichol utilization defect 1): MPDU1-CDG (ORPHA:79323, very frequent)
- MPI (mannose phosphate isomerase): MPI-congenital disorder of glycosylation (OMIM:602579)
- PMM2 (phosphomannomutase 2): PMM2-congenital disorder of glycosylation (OMIM:212065, 23/23)
- RFT1 (RFT1 glycolipid translocator homolog): RFT1-congenital disorder of glycosylation (OMIM:612015, 3/3)
- SRD5A3 (steroid 5 alpha-reductase 3): SRD5A3-CDG (ORPHA:324737, very frequent); SRD5A3-congenital disorder of glycosylation (OMIM:612379)
- SSR4 (signal sequence receptor subunit 4): SSR4-congenital disorder of glycosylation (OMIM:300934)
